# MEOX1 (mesenchyme homeobox 1)

Organism: Homo sapiens
Source: ChEA3 tissue library, muscle
Content: genes co-expressed with the factor in samples of this tissue

Co-expressed genes (300):
SH2D3C, ESAM, HSPA12B, GIMAP6, TMEM273, BCL6B, CDH5, ARHGEF15, CD300LG, CLEC14A, GIMAP4, GIMAP8, SEMA3G, ICAM2, ROBO4, DLL4, GPIHBP1, RNASE1, GIMAP7, MMRN2, EMCN, DIPK2B, NOTCH4, KANK3, SYPL2,
CD34, DMTN, COX4I2, GIMAP1, ANK1, ADCY4, CBFA2T3, RAMP3, TDRD10, RASIP1, ASB12, MYADML2, CKMT2, SOX18, MFNG, GJA4, SCARF1, TCF15, GPD1, TMOD4, USP2, TM4SF18, PDGFB, LHX6, CA4,
SCN4B, MAOB, STAT5B, ADSS1, BTNL9, FBP2, CCDC28B, VGLL2, TM6SF1, CACNG1, EEF1A2, ILRUN, CCL14, SYNPO, PACSIN3, TMEM143, REM1, CYYR1, FXYD1, AKAP1, HJV, HADH, ACHE, RAPGEF3, MAMSTR,
PECAM1, PLCD4, CNNM4, ENO3, LRRC20, PGAM2, TUBA8, UBAC1, COQ10A, MAP6D1, LDHD, HYAL1, TIE1, KCNA7, MYOZ3, TMEM38A, CNKSR1, MYOZ1, S100A1, TNNC2, DNAJA4, SEMA6C, GOT2, COX6A2, CACNB1,
MBP, COQ9, CD93, SCN1B, CARNS1, STIM1, TNNI2, PPP1R16B, ACADS, FOXO4, NEURL1, IMPA2, HIGD1B, IPO13, APOBEC2, TRIM54, PCDH12, SLN, RGMA, SOX7, TMEM150C, SRL, DBNDD2, GIMAP5, RPL3L,
ST3GAL3, TCAP, SPNS2, PERM1, CPT1B, STAC3, DUSP29, RPUSD4, ENSA, COQ8A, RMND5B, PFKFB1, KCNT1, PTGES3L, CYTH1, SGCG, ASB10, PROB1, MLXIPL, TLE2, CD1C, CBX7, RNF146, TCEA3, PPM1J,
SBK1, LMO1, TNNT3, CRAT, ERG, ANKRD23, DUSP13B, DENND4B, TECR, ECSIT, SHISA4, GAMT, THRA, KCNJ11, ABI3, HHATL, CASQ1, SLC24A3, CAMK2A, ST6GALNAC2, UBE2D4, TSPAN7, PHYH, PCDH1, RASD2,
BTBD6, ECH1, ALDH5A1, NPR1, TRIM45, MVB12B, DHRS7C, ADHFE1, CLIC5, DYNLL2, PYGM, AMIGO1, ARX, TRIM7, RORC, P2RY2, RNF157, MACROD1, IDH2, GPT, DNAJB6, SAMM50, NDUFB10, MAPT, BCL2,
PIP4K2B, LINGO4, KLHL38, GPRC5B, PDK2, FHL3, KBTBD12, DUSP26, ARAF, CUTC, PLPP7, CACNG6, MAPK12, PHKG1, PLVAP, NMNAT3, UCKL1, SMCO1, COBL, LBX1, FGD5, OSBPL1A, OGDH, SLC29A2, CCDC69,
SGCA, PIK3C2B, ACSS2, PARVB, FUNDC2, VDAC3, CDNF, TOB1, SPARCL1, PEBP4, ACADVL, NATD1, CRY2, TMEM52, NDRG2, FHOD1, BIN1, DNAJB5, SLC6A1, SMTNL2, RXRA, SH2B2, PEX5, SEC14L1, AC255361.1,
ALDH1L1, SLC25A11, AVPR2, C6orf136, POU6F1, FITM1, ZNF423, LSMEM1, TRIP10, NIPSNAP3B, FAM47E-STBD1, PPP3CB, PPP1R1A, RTN2, LRRC14B, PGM1, CHCHD3, C2orf68, RNF123, COQ6, UQCRFS1, CD74, DEXI, TAL1, EPM2A,
KL, EIF4E3, KCNJ12, SRPK3, CAMK2B, CHCHD10, MDH2, FAM220A, NOL3, CCM2L, RILP, CDH23, FBXW4, MEF2D, SLC25A4, GYS1, MYL1, SUOX, TUBA4A, HADHB, DYRK1B, SEMA4D, TMEM201, RAMP2, KCNS3
